GO term: histone reader activity
Species: Canis lupus familiaris
Database: Gene Ontology annotations
Description: A chromatin adaptor activity that brings together a protein and a specific form of histone, either modified by a post-translational modification, or the unmodified form. Histone readers have roles in many processes, including in centromere function or in modulating the accessibility of cis-regulatory regions to the transcription machinery.
Identifier: GO:0140566
Synonyms: histone reader
Parent terms: is a chromatin-protein adaptor activity
Child terms with annotated genes: ubiquitin-modified histone reader activity (6); histone H3 reader activity (43); histone H4 reader activity (10); histone H1 reader activity (2)
Aspect: molecular function
Evidence codes: IBA biological aspect of ancestor; IEA electronic annotation

Genes annotated directly (2):
- BRD9 (bromodomain containing 9): enables, IBA; IEA
- MDC1 (mediator of DNA damage checkpoint 1): enables, IBA; IEA

Genes annotated directly: enables, IEA (11):
ATAD2B, CBX5, CHD1L, HDGFL2, PHIP, SPIN1, THAP7, TONSL, TP53BP1, YEATS2, ZCWPW1

Genes annotated directly: enables, IBA (7):
- JADE2 (jade family PHD finger 2)
- BRD2 (bromodomain containing 2)
- BRDT (bromodomain testis associated)
- BRPF3 (bromodomain and PHD finger containing 3)
- BRD4 (bromodomain containing 4)
- MLLT6 (MLLT6, PHD finger containing)
- BRPF1 (bromodomain and PHD finger containing 1)

Further genes annotated to more specific terms (49):
- KDM4A (lysine demethylase 4A)
- L3MBTL2 (L3MBTL histone methyl-lysine binding protein 2)
- KMT2E (lysine methyltransferase 2E (inactive))
- MPHOSPH8 (M-phase phosphoprotein 8)
- TNRC18 (trinucleotide repeat containing 18)
- PHF1 (PHD finger protein 1)
- DNMT1 (DNA methyltransferase 1)
- HLTF (helicase like transcription factor)
- ING1 (inhibitor of growth family member 1)
- A0A8I3NWU9
- MSH6 (mutS homolog 6)
- CBX4 (chromobox 4)
- ZMYND8 (zinc finger MYND-type containing 8)
- ING2 (inhibitor of growth family member 2)
- ING5 (inhibitor of growth family member 5)
- ING3 (inhibitor of growth family member 3)
- MORC3 (MORC family CW-type zinc finger 3)
- ZCWPW2 (zinc finger CW-type and PWWP domain containing 2)
- JARID2 (jumonji and AT-rich interaction domain containing 2)
- PYGO1 (pygopus family PHD finger 1)
- UHRF1 (ubiquitin like with PHD and ring finger domains 1)
- CDYL (chromodomain Y like)
- LOC119868446 (spindlin-2)
- PHF19 (PHD finger protein 19)
- UIMC1 (ubiquitin interaction motif containing 1)
- MTF2 (metal response element binding transcription factor 2)
- USP15 (ubiquitin specific peptidase 15)
- CHD5 (chromodomain helicase DNA binding protein 5)
- NCAPD3 (non-SMC condensin II complex subunit D3)
- RNF169 (ring finger protein 169)
- PWWP2A (PWWP domain containing 2A)
- A0A8I3PI22
- TAF3 (TATA-box binding protein associated factor 3)
- PWP1 (PWP1 homolog, endonuclein)
- TAF7 (TATA-box binding protein associated factor 7)
- CBX1 (chromobox 1)
- DPPA3 (developmental pluripotency associated 3)
- ZMYND11 (zinc finger MYND-type containing 11)
- RAG2 (recombination activating 2)
- CBX8 (chromobox 8)
- MORC4 (MORC family CW-type zinc finger 4)
- CHD8 (chromodomain helicase DNA binding protein 8)
- MBTD1 (mbt domain containing 1)
- CBX2 (chromobox 2)
- TTLL12 (tubulin tyrosine ligase like 12)
- TRIM24 (tripartite motif containing 24)
- CHD1 (chromodomain helicase DNA binding protein 1)
- DNAJC2 (DnaJ heat shock protein family (Hsp40) member C2)
- PHF2 (PHD finger protein 2)
